Organism: Homo sapiens
Source: DISEASES (Jensen lab), knowledge channel; confidence from 1 to 5

Genes annotated directly (1):
- MAGT1 (magnesium transporter 1): confidence 5, MedlinePlus

Term: X-linked immunodeficiency with magnesium defect, Epstein-Barr virus infection, and neoplasia
A T cell deficiency that is characterized by CD4 lymphopenia, severe chronic viral infections, and defective T-lymphocyte activation in males and has material basis in X-linked inheritance of mutations in the gene encoding magnesium transporter-1 (MAGT1).
Identifier: DOID:0080319
Synonyms: XMEN
Parent terms: is a lymphoproliferative syndrome; is a X-linked recessive disease; is a disease of cellular proliferation; is a Epstein-Barr virus infectious disease; is a autoimmune disease; is a lymphopenia; is a combined T cell and B cell immunodeficiency
